Human rotavirus strain P: curated Gene Ontology annotations
Source: UniProt-GOA
Evidence codes: EXP inferred from experiment; TAS traceable author statement

poly(A)-specific ribonuclease activity (molecular function, GO:0004535)
- B1NKT1 (Protein VP3): enables, EXP PMID:23878220

defense response to virus (biological process, GO:0051607)
- B1NKT1: involved in, TAS
